Organism: Homo sapiens
Source: ChEA3 tissue library, ovary
Content: genes co-expressed with the factor in samples of this tissue

Co-expressed genes (300):
RPS3AP34, SPDYE18, HNRNPA3P3, GS1-383H3.6, ACTRT2, RP11-118D22.3, PUDPP3, AP003385.2, RP11-553L6.3, ARPC3P1, RPL5P16, TUBB8, RSU1P3, CTC-534B23.1, RP4-673D20.6, CHCHD3P2, HMGB3P26, HNRNPA1P61, TNFRSF17, MARK2P17, GU182343.1, SOCS5P5, C1QBPP1, TSEN15P2, HMGB3P6,
PRG2, HOXC9, SEPTIN7P3, MTCO1P14, RP11-568G20.2, AC133551.1, RPL23AP91, NDUFB4P9, PRKY, AK4P6, RP11-707M1.7, RPS15AP18, PVALB, RP11-383F6.1, SHLD2P3, OR56A1, TRBV12-2, AIRE, TP53TG3F, MTND1P16, RP11-54F2.1, RP11-791G16.4, SMIM35, SETP10, POU5F1B,
CTSE, TUBA5P, CFAP144P1, RP11-1H8.6, MRPL58, NPM1P39, AC073052.1, IQCC, AC009022.1, RP11-218E15.1, BCL6B, RP11-263K4.1, RPS18P13, ZNF402P, OR2A14, CIMIP5, SNRPEP9, RP11-461G12.2, RP11-570G20.1, CDC42P5, KRT18P12, KRT17P7, CYTIP, HSPD1P10, RP11-407P15.1,
RP4-592A1.2, H1-9P, RPS27P20, RPL17P33, RP11-95M15.2, VEGFD, TTC3P1, OR5BJ1P, TCEAL6, RPS3AP40, AKR1C5P, EFCAB7, TPM4P1, ANGPT4, RPL9P30, RP6-22P16.1, SYDE2, RTL1, MTCO1P15, FRG1DP, BRDT, CFAP73, KCNA7, RP11-236F9.2, AIMP1P1,
TVP23CP1, RP1-27O5.3, AC073055.2, CYP4V2, ASTL, RP11-557J10.3, AC009506.2, CAPS2, RAC1P3, CH17-60O17.11, IGHVII-44-2D, TDRD6, AADACL4, AMER2, PCDHB7, CH17-385C13.2, RP3-469D22.1, CLEC19A, RPL7P21, SLC46A2, RP11-172F4.2, RP11-129H15.4, HLA-DRB7, FLT3LG, ZSWIM3,
PRDX3P1, ZNF277, NIP7P3, RANP8, KRT8P48, GUSBP3, RP11-619A10.1, AC009950.1, TRPC5, TUBBP1, RP11-318G8.2, RP11-210N13.1, PATZ1, DNAL4, CTC-539A10.7, PM20D1, GOLGA8O, RP5-1099C19.2, KARS1P3, AP000619.5, TPT1P2, FRMPD4, PCDHGB8P, IDH3A, SUCLG2P4,
KMO, RCC2P4, RPS3AP35, CDK12, AC130360.7, CTC-487M23.8, AL592183.1, CNNM2, SCYL3, ZFP64, YPEL1, CCDC159, ZNF471, NDNF, TFAP2D, TSPYL6, H3P16, SMG9, RP11-644F5.15, ST13P15, RP11-58A17.2, RP11-149F8.3, RP11-40B20.1, RP11-181D18.4, MTCO1P1,
SEMA3F, SACK1C, RP11-409K20.7, CH17-264B6.3, RP11-446E9.1, AP1AR, TSC1, SYF2, OR7E28P, AC025750.5, SMCO2, FAM161A, RP11-624J6.2, AC124312.1, GABARAPL3, RP11-310N16.1, C3orf62, RP11-341N2.5, MRPS18AP1, LL0XNC01-116E7.5, MRPL37P1, BORCS5, TAF1L, PRELID1P3, ENDOU,
IGFL4, DASS-23B5.1, MMACHC, ABTB3, DCAF4L1, REDIC1, SENP6, ATAD5, CYP3A43, RP11-576C12.1, DHX29, RP4-800G7.2, PTMAP2, SWSAP1, RP11-345I18.4, ZNF782, TMEM239, RPL31P11, ADAM20P2, DIPK1B, RP11-275F13.3, BORCS7, C1orf115, SCO1, TAS2R30,
RP11-382B18.3, RP11-1G11.2, ITGAD, SV2C, ASB14, RARG, TRMT10B, IGKV1OR9-2, PFKFB2, CH17-140K24.5, CLEC4C, AP000705.8, IDSP1, PAX2, RP11-506H20.2, ANKRD62P1, OR10J8P, SAMTOR, AC012066.1, AL135791.1, YBX1P1, CTPS2, ATE1OSP, CLEC1A, MORN1,
FAM47DP, CHMP3, SGK1, CHCHD3, SLC9A6, AC016734.2, RP11-848G14.5, TBR1, KIF2B, RP11-467J12.2, RP11-1396O13.2, THAP12P3, PCDHGA10, CAGE1, UBXN1, ARHGAP35, RP11-468H14.1, RP11-475E11.2, OPALIN, RPL6P27, RPS20P4, RAPGEF2, APOBEC3C, ZCCHC8, IPO8,
TTLL11, DCLRE1C, RP11-820K3.3, OR5P4P, HIPK1, PRP4K, SPINK9, PRDM5, BCL6, CSNK1A1, CEP76, DDX43P1, KCNMB1, TSPEAR, KAT7, RP11-350J20.9, UGT1A11P, FGF11, GPR171, CCDC192, CERS5, ZNF575, ZNF765, WWOX, NPM1P11

Transcription factor: SIX3 (SIX homeobox 3)
